Organism: Homo sapiens
Source: Enrichr library Rummagene signatures
Set type: gene sets mined from supplementary tables of open-access papers
Resource: https://rummagene.com/

Labelled up (398):
ACTA1 ACY1 ACY3 ADAM12 ADAM28 ADAM9 AGL AGR2 ALCAM ALG10 ALG10B ALOX15 AMMECR1 ANKRD13C ANKRD22 ANKRD50 ANLN ANXA10 APAF1 ARAP2 ARHGAP18 ASPM ASPN ASPRV1 ATAD5
ATOSA ATP11B ATP1B1 ATP2C2 ATP7B BDKRB2 BDP1 BIRC5 BLTP1 BLTP3A BLTP3B BMAL2 BRCA2 BRIP1 CALML5 CASP8AP2 CCDC146 CCDC18 CCDC190 CCDC191 CCDC66 CCT5 CD109 CD200R1 CD200R1L
CDC6 CDIN1 CDK1 CEACAM1 CEACAM5 CEACAM6 CEACAM7 CENPE CENPF CENPK CENPU CENPW CEP128 CEP192 CEP295 CEP44 CEP83 CFAP70 CGAS CHKB CHML CHST9 CIP2A CLCA2 CLHC1
CLSPN CMYA5 CNFN COG2 COMP CPA4 CPAP CPLANE1 CRLF3 CRNN CSGALNACT1 CST6 CXCL13 CYP4F22 CYP4X1 CYSLTR1 DEPTOR DES DGKE DIAPH3 DMTF1 DNA2 DNAJC13 DNAJC2 DONSON
DSC2 DYNC1LI2 E2F3 ECT2 EDEM1 EED ELF5 ELOVL4 ENPP4 EPN2 ETAA1 ETV4 FANCD2 FANCM FAR1 FAR2 FBXO11 FCHO2 FER1L6 FIGNL1 FLG2 FOXA1 FOXC2 FPGS FRK
FXYD3 GAN GCNT1 GEN1 GMNN GNL3 GNPNAT1 GPR160 GPR180 GSTA1 GSTA2 GSTA3 GSTA5 GTSE1 H4C1 H4C11 H4C12 H4C13 H4C14 H4C15 H4C16 H4C2 H4C3 H4C4 H4C5
H4C6 H4C8 H4C9 HAS3 HEATR1 HECTD2 HELLS HEY1 HIVEP1 HLA-DRB1 HLA-DRB3 HLA-DRB4 HLA-DRB5 HPS3 IFT81 IL4I1 INTS8 IQGAP3 IRAK3 ITGB3BP JAK2 KANSL1L KCNJ15 KCNK1 KIF11
KIF20B KIF2A KLHDC7B KLK13 KLK6 KLK7 KNL1 KNTC1 KRT1 KRT6A KRT6B KRT6C KRT76 KRT79 KRTDAP KYNU LACC1 LBR LCE1B LCE1C LCE1E LCORL LRP8 LRRTM2 LSAMP
LY6D MAGI3 MAK MAL2 MAP3K5 MAP9 MARCHF1 MARF1 MASTL MBOAT2 MCM10 MCM8 MCPH1 MCTP1 MIPOL1 MIS18BP1 MKI67 MLLT11 MS4A1 MSL3 MTERF1 MTFP1 MTHFS MYH2 MYO5B
MYOF NBEA NCAPG2 NDC80 NEB NFE2L3 NHLRC2 NKX3-1 NMU NT5C2 NUP210 ORC6 PAPPA PARM1 PAX9 PCLAF PDIK1L PHTF1 PHTF2 PIBF1 PIGB PIM2 PITPNM3 PLA2G2D PLAC8
PLEKHS1 PLS1 POC1A POLR2B POSTN POU2AF1 PRMT3 PRORP PRPF39 PRR11 PRR15 PRSS1 PRSS2 PRSS23 PRSS3 PRSS3P2 PSAPL1 PSG1 PSG3 PSG4 PSG6 PSG7 PSG8 PSG9 PTBP3
PTPRZ1 PUS10 PUS7L RASSF9 RBL1 RBM12B RDH10 RECQL4 RGS17 RIMS1 RIMS2 RMI1 RNF169 RNF217 RNPC3 RO60 RPS6KC1 RPTN RRM2 RTKN2 RUFY2 S100A7 S100A7A S100A7P3 SACK1B
SACS SASS6 SBSN SCD SCGB1A1 SCLT1 SCRN3 SERPINB11 SERPINB13 SERPINB3 SERPINB4 SGO2 SHOC1 SIAE SIX1 SIX4 SLAMF7 SLC16A9 SLC52A1 SLC52A2 SLF1 SLFN11 SLFN13 SLFN5 SLITRK6
SLK SMC2 SMC4 SNX13 SOCS4 SOX2 SOX21 SPC24 SPDL1 SPDYA SPIB SPIN4 SPINK5 SPRR1B SPRR3 SQLE SRD5A1 STAG1 STARD4 SUPT20H SYCP2 TBC1D8 TFCP2L1 TMEM45A TMPRSS11A
TMPRSS11B TNFRSF13C TOP2A TPX2 TRAPPC10 TRIM59 TRMT13 TROAP TTC14 TTN TXLNG UGCG ULBP1 ULBP2 ULBP3 USO1 USP37 USP45 VPS13C VTCN1 WRN WWC2 XRCC2 YTHDC1 ZDHHC21
ZGRF1 ZMAT1 ZMYM1 ZNF107 ZNF117 ZNF208 ZNF267 ZNF354B ZNF490 ZNF518A ZNF595 ZNF605 ZNF708 ZNF716 ZNF718 ZNF726 ZNF728 ZNF729 ZNF732 ZNF770 ZNF90 ZNF91 ZNF99

Gene list: PMC7718249-41598 2020 78339 MOESM4 ESM.xlsx-data Pap Normal up-Symbol
Study: PMC7718249
